Disease: cataract 40
Species: Xenopus tropicalis
Database: Alliance of Genome Resources disease annotations
Description: A cataract that has material basis in mutation in the NHS gene on chromosome Xp22.
Identifier: DOID:0110272
Synonyms: CATARACT 40 WITH OR WITHOUT MICROCORNEA; cataract 40, X-linked; Cataract, total congenital with posterior sutural opacities in Heterozygotes; CCT; congenital cataract with microcornea or slight microphthalmia; CTRCT40
Parent terms: is a X-linked monogenic disease; is a microphthalmia; is a cataract
Evidence codes: IEA electronic annotation

Associated genes (1):
- nhs (NHS actin remodeling regulator): implicated via orthology, IEA based on NHS (Hsa)
